# METTL1

Organism: Homo sapiens
Source: Harmonizome dataset Pathway Commons Protein-Protein Interactions
Set type: interacting protein
Association: protein-protein associations from low-throughput or high-throughput protein-protein interaction data
Measurement: association by data aggregation

methyltransferase like 1. This gene is similar in sequence to the S. cerevisiae YDL201w gene. The gene product contains a conserved S-adenosylmethionine-binding motif and is inactivated by phosphorylation. Alternative splice variants encoding different protein isoforms have been described for this gene. A pseudogene has been identified on chromosome X. [provided by RefSeq, Jul 2008] (NCBI Entrez Gene Database, 4234)

Genes (343):
AARS1, ABCF1, ABT1, ACTR2, ACTR3, ADD3, AIMP1, AIMP2, AKT1, ALYREF, API5, ARPC1B, ARPC2, ARPC4, ARPC5, ASCC3, ASF1A, ASPH, ATIC, BCLAF1, BYSL, CACYBP, CAPRIN1, CCAR1, CDC5L,
CHCHD1, CIRBP, CNP, CPSF1, CPSF6, CPSF7, CSDE1, CTNND1, CTPS2, DARS1, DAZAP1, DBR1, DDX1, DDX17, DDX18, DDX21, DDX39B, DDX3X, DDX42, DDX47, DDX5, DDX54, DDX6, DHX15, DHX16,
DHX38, DHX9, DIS3, DNAAF5, DNAH1, DNAJC9, DR1, DRG1, DUS3L, EEF1E1, EFTUD2, EHHADH, EIF2S1, EIF2S2, EIF2S3, EIF3A, EIF3B, EIF3C, EIF3D, EIF3E, EIF3F, EIF3L, EIF4B, EIF4H, ELAVL1,
EMG1, EML4, EPRS1, ESF1, EWSR1, EXOSC6, FASTKD2, FBL, FHOD1, FN1, FUBP1, FUS, FXR1, G3BP1, G3BP2, GEMIN5, GPKOW, GRB7, GRWD1, GTF2B, GTF2E1, GTF2I, GTPBP1, GUF1, H1-10,
H1-5, H4C6, HADHB, HARS1, HARS2, HDLBP, HEXIM1, HKDC1, HMGB2, HNF4A, HNRNPA0, HNRNPA1, HNRNPA2B1, HNRNPA3, HNRNPAB, HNRNPD, HNRNPDL, HNRNPK, HNRNPL, HNRNPLL, HNRNPM, HNRNPR, HNRNPU, HSPA8, HSPA9,
IARS1, IGF2BP1, IGF2BP2, IGF2BP3, IK, ILF2, ILF3, IMP3, IPO11, KARS1, KHSRP, KIFBP, KPNA2, LARS1, LONP1, LRPPRC, LRRC47, LRRC59, LSM1, LSM14A, LSM2, LSM3, LSM6, LSM7, LUC7L,
LUC7L2, LUC7L3, MAP4, MAP4K4, MARCKS, MARS1, MATR3, MAX, MCM3, MCM5, METTL18, MOGS, MRM1, MRPS12, MTDH, MYBBP1A, MYC, NAA38, NARS1, NARS2, NELFB, NIF3L1, NME2, NMT1, NOC4L,
NONO, NOP56, NOP9, NPLOC4, NSUN2, NUCB1, NUCLEOLIN, NUDT21, NXF1, PABPN1, PBXIP1, PCBP1, PCBP2, PCLAF, PDLIM5, PECR, PEG10, PEG3, PES1, PGD, PIP4K2A, PLK1, POLR1C, POLR2C, POLR2E,
POLR3A, POLR3C, POLRMT, POP4, PRDX1, PRDX2, PRKCI, PRKDC, PRMT1, PRP4K, PRPF19, PRPF31, PRPF8, PSPC1, PTBP1, PUF60, PUS1, PUS7, QARS, RARS1, RBM12, RBM14, RBM39, RBM42, RBMX,
RFC1, RNMT, RPL22, RPL23, RPL23A, RPL26, RPL3, RPL31, RPL35, RPL38, RPL8, RPN1, RPP30, RPP38, RPS10, RPS11, RPS12, RPS13, RPS14, RPS15A, RPS18, RPS2, RPS23, RPS24, RPS25,
RPS26, RPS28, RPS3, RPS3A, RPS4X, RPS6, RPS6KA1, RPS6KA3, RPS7, RPS8, RPS9, RTCA, RTCB, RTRAF, RUVBL1, RXRB, SART1, SERBP1, SF3B1, SF3B2, SF3B3, SF3B5, SFPQ, SLIRP, SMU1,
SMURF2, SND1, SNRNP200, SNRNP70, SNRPA1, SNRPC, SNRPD1, SNRPD2, SNRPD3, SPATS2L, SREK1, SRP14, SRP9, SRRT, SRSF1, SRSF11, SRSF2, SRSF3, SRSF4, SRSF5, SRSF6, SRSF7, SRSF9, SSBP1, STRAP,
SUB1, SYNCRIP, TAF1, TAF15, TARDBP, TARS2, TFB2M, TFPI, THRAP3, THUMPD1, TIA1, TIAL1, TJP1, TJP2, TMEM214, TOM1L1, TOP1, TOX4, TP53RK, TPD52L2, TPRKB, TRIM25, TRIM28, TRMT112, TRMT6,
TRMT61A, TSLIG3A, TSN, TUBB, U2AF1, U2AF2, UBAP2L, UBC, UBE3A, UHRF1, USP10, USP39, WDR4, XRCC5, XRCC6, XRN2, ZC3H15, ZC3H4

Link: http://www.ncbi.nlm.nih.gov/gene/4234
